# Premenstrual tension syndromes

Organism: Homo sapiens
Source: Enrichr library PheWeb 2019
Set type: genes mapped to variants associated with a trait
Resource: http://pheweb.sph.umich.edu/

Genes (21):
ABCC1, ANXA5, BEND4, CLEC4M, CR1, CSMD3, DIAPH3, GRIK4, KCNN3, MAGEC2, MC4R, MPZL1, PLXNA1, PTN, RAB40AL, ROBO2, SLC39A8, SLC7A11, TENM2, UNC79, ZMIZ1
